# Coffin syndrome 1

Organism: Homo sapiens
Source: Enrichr library Rare Diseases GeneRIF Gene Lists
Set type: genes associated with a disease
Resource: https://www.ncbi.nlm.nih.gov/gene/about-generif

Genes (14):
ARID1B, CD34, CHD4, CREB1, EDNRB, FBXO28, FLI1, PECAM1, RNASEH2A, RPS6KA3, SMARCA4, SMARCB1, SOX11, TREX1
